Kinase: MET (MET proto-oncogene, receptor tyrosine kinase)
Organism: Homo sapiens
Source: KEA3, PTMsigDB library
Content: substrates from PTMsigDB

Substrates (5):
MET, MST1R, PARP1, PTK2, SHC1
